microRNA: hsa-miR-4689
Species: Homo sapiens
Database: DIANA-TarBase v9

Targets supported by qCLASH (1):
- MT-ATP6 (mitochondrially encoded ATP synthase 6)
